GO term: L-valine:2-oxoglutarate transaminase activity
Species: Rattus norvegicus
Database: Gene Ontology annotations
Description: Catalysis of the reaction: L-valine + 2-oxoglutarate = 3-methyl-2-oxobutanoate + L-glutamate.
Identifier: GO:0052655
Synonyms: L-valine aminotransferase activity; L-valine-2-oxoglutarate transaminase activity
Parent terms: is a branched-chain-amino-acid:2-oxoglutarate transaminase activity
Aspect: molecular function
Evidence codes: EXP inferred from experiment; IBA biological aspect of ancestor; IDA direct assay; IEA electronic annotation; ISO sequence orthology

Genes annotated directly (2):
- Bcat1 (branched chain amino acid transaminase 1): enables, IDA PMID:8381418; IBA; IEA
- Bcat2 (branched chain amino acid transaminase 2): enables, IDA PMID:8381418; EXP PMID:9165094; IBA; IEA; 1 more
